# small mandible

Organism: Mus musculus
Source: Mouse Genome Informatics, Mammalian Phenotype annotations of single-gene genotypes

reduced size of the lower bony framework of the mouth where the inferior teeth are held

Genes whose perturbation gives this phenotype (37):
- Br (brachyrrhine): Br/Br<+> PMID:8379293
- Chrd (chordin): Chrd<tm1Emdr>/Chrd<tm1Emdr> PMID:12810603
- Cnbp (cellular nucleic acid binding protein): Cnbp<m1Hrb>/Cnbp<+> PMID:12588852
- Csgalnact1 (chondroitin sulfate N-acetylgalactosaminyltransferase 1): Csgalnact1<tm1.1Migar>/Csgalnact1<tm1.1Migar> PMID:30459452
- Dlx6 (distal-less homeobox 6): Dlx6<tm1Jlr>/Dlx6<tm1Jlr> PMID:18697905
- Dph1 (diphthamide biosynthesis 1): Dph1<em1Swei>/Dph1<em2Swei> PMID:38671004
- Dync2i1 (dynein 2 intermediate chain 1): Dync2i1<Tn(pb-Act-RFP)1.1Zhu>/Dync2i1<Tn(pb-Act-RFP)1.1Zhu> PMID:37228654
- Ece1 (endothelin converting enzyme 1): Ece1<tm1Reh>/Ece1<tm1Reh> PMID:9449665
- Fgf9 (fibroblast growth factor 9): Fgf9<tm1.2Zqch>/Fgf9<tm1.2Zqch> PMID:33959039; Fgf9<tm1.2Zqch>/Fgf9<+> PMID:33959039
- Foxc2 (forkhead box C2): Foxc2<tm1Blh>/Foxc2<tm1Blh> PMID:9106663
- Gata3 (GATA binding protein 3): Gata3<tm1Gsv>/Gata3<tm1Gsv> PMID:34383890
- Gja1 (gap junction protein, alpha 1): Gja1<tm1Kdr>/Gja1<tm1Kdr> PMID:11076975
- Gli2 (GLI-Kruppel family member GLI2): Gli2<tm1Alj>/Gli2<tm1Alj> PMID:9006072
- Grem2 (gremlin 2, DAN family BMP antagonist): Grem2<tm1Lex>/Grem2<tm1Lex> PMID:24686385
- Hapln1 (hyaluronan and proteoglycan link protein 1): Hapln1<tm1Nid>/Hapln1<tm1Nid> PMID:9988279
- Ift27 (intraflagellar transport 27): Ift27<tm1b(EUCOMM)Hmgu>/Ift27<tm1b(EUCOMM)Hmgu> PMID:25446516
- Impa1 (inositol (myo)-1(or 4)-monophosphatase 1): Impa1<Rgsc01846>/Impa1<Rgsc01846> PMID:24554717
- Irf6 (interferon regulatory factor 6): Irf6<Gt(OST398253)Lex>/Irf6<Gt(OST398253)Lex> PMID:17041601
- Mmp14 (matrix metallopeptidase 14 (membrane-inserted)): Mmp14<tm1Ktry>/Mmp14<tm1Ktry> PMID:12952213
- Mnt (max binding protein): Mnt<tm1.1Awb>/Mnt<tm1.1Awb> PMID:15028671
- Nedd4 (neural precursor cell expressed, developmentally down-regulated 4): Nedd4<Gt(XA209)Byg>/Nedd4<Gt(XA209)Byg> PMID:24080509
- Nfic (nuclear factor I/C): Nfic<tm1Rmg>/Nfic<tm1Rmg> PMID:12529411
- Otx2 (orthodenticle homeobox 2): Otx2<tm2(Otx1)Sia>/Otx2<tm2(Otx1)Sia> PMID:9895322
- pad (paddle): pad/pad PMID:7183705
- Pax9 (paired box 9): Pax9<tm1.1(Osr2)Jian>/Pax9<tm1.1(Osr2)Jian> PMID:21420399
- Pgap1 (post-GPI attachment to proteins 1): Pgap1<oto>/Pgap1<oto> PMID:10529425; Pgap1<tm1Osb>/Pgap1<tm1Osb> PMID:17711852
- Pitx1 (paired-like homeodomain transcription factor 1): Pitx1<tm1Rsd>/Pitx1<tm1Rsd> PMID:10049363
- Prdm16 (PR domain containing 16): Prdm16<csp1>/Prdm16<csp1> PMID:20007998
- Rspo2 (R-spondin 2): Rspo2<tm1Nuv>/Rspo2<tm1Nuv> PMID:21237142
- sho (shorthead): sho/sho PMID:13893329
- Slc39a13 (solute carrier family 39 (metal ion transporter), member 13): Slc39a13<tm1Thir>/Slc39a13<tm1Thir> PMID:18985159
- stm (stumpy): stm/stm PMID:641946
- Tcof1 (treacle ribosome biogenesis factor 1): Tcof1<tm1Mjd>/Tcof1<+> PMID:10888597
- Trp63 (transformation related protein 63): Trp63<tm1Fmc>/Trp63<tm1Fmc> PMID:10227294
- Vax1 (ventral anterior homeobox 1): Vax1<tm1Pgr>/Vax1<tm1Pgr> PMID:28771384
- Wdr11 (WD repeat domain 11): Wdr11<Gt(Ayu21-KBW205)Imeg>/Wdr11<Gt(Ayu21-KBW205)Imeg> PMID:29263200
- Zic5 (zinc finger protein of the cerebellum 5): Zic5<tm1Jaru>/Zic5<tm1Jaru> PMID:15136147

Further genes annotated to more specific terms (89):
Pds5b, Fgfrl1, Zfhx4, Rpgrip1l, Hnrnph2, Prickle1, Col11a1, Ptcra, Phex, Bmp5, pn, Pthlh, Ednra, Itgb1, Tgfb2, Gcn1, Fuz, Col2a1, Smad2, Mks1, Xylt1, Baz1b, sbse, Tbx1, Sh3pxd2b,
Loxl3, Tmem107, Mmp2, am, Crkl, Hand2, Foxn3, Tnfsf11, Sc5d, Wnt5a, Prrx1, Chuk, Lmna, Cask, Vps25, Acvr2a, Ccn2, hpmd, Vegfa, Satb2, Six1, Tfap2a, Dlx5, Hc, Trps1,
Wdr19, Cplane1, Sostdc1, Pdpk1, Kat6b, Asxl1, Pappa2, Alx1, Dlg1, Gsc, Egfr, Hspg2, Gpc3, Rfng, Cacna1s, Fgfr1, Nabp2, Foxc1, Ifitm5, Chst11, Brd4, Msx1, Eya1, Edn1, Zeb1,
Ror2, Hoxa3, Ski, Limk2, Sox9, Pole4, Ihh, Cdk10, Ryk, Gy, Ltbp1, Tmem67, Tbx15, Pth1r

Identifier: MP:0004592
Synonyms: decreased mandible size; reduced mandible size; small lower jaw
Parent terms: is a abnormal mandible morphology
Child terms with annotated genes: short mandible (69); mandible hypoplasia (35)
